PMC7351433 F1
Homo sapiens, Enrichr library PFOCR Pathways 2023

Study: PMC7351433
Set type: genes read from a pathway figure of a published paper
Resource: https://pfocr.wikipathways.org/

Genes (10):
FPGS, GGH, ATIC, ABCC10, TYMS, RFC1, MTHFR, MTHFD1, ABCG2, DHFR
